Organism: Homo sapiens
Source: DSigDB
Evidence: ChEMBL activity

Targets (2):
- ADRB1 (adrenoceptor beta 1)
- CYP2D6 (cytochrome P450 family 2 subfamily D member 6 (gene/pseudogene)): AC50 12589.2 nM; AC50 31622.8 nM; Potency 12589.3 nM; Potency 31622.8 nM

Compound: timolol
